Myf6 (myogenic factor 6)
Mus musculus, RegNetwork

Targets (9):
- Mapk11 (mitogen-activated protein kinase 11)
- Mapk12 (mitogen-activated protein kinase 12)
- Mapk14 (mitogen-activated protein kinase 14)
- Myf5 (myogenic factor 5)
- Myod1 (myogenic differentiation 1)
- Myog (myogenin)
- Myoz1 (myozenin 1)
- Myrf (myelin regulatory factor)
- Tcf3 (transcription factor 3)
